Organism: Rattus norvegicus
Source: miEAA, miRWalk GO mature

microRNAs (1):
- rno-miR-21-5p

microRNA set: GO0042130 negative regulation of t cell proliferation
